Organism: Mus musculus
Source: MSigDB 2026.2.Mm, Mammalian Phenotype Ontology

Members (299):
Dbt, Tph1, Smpd3, Ndufs4, Klf7, Tcof1, Phox2b, Fendrr, Git1, Sox9, Timp3, Zscan10, Sim2, Abca3, Nucks1, Acan, Tnrc6c, Grin1, Prox1, Smpd1, Alpl, Mycbp2, Rapsn, Parp12, Sgca,
Muc5b, Tcf21, Arl6, Prop1, Tshz3, Bsg, Ntrk2, Ackr3, Col4a1, Nedd4l, Scn10a, Kcnj2, Ppme1, Sirt1, Mtm1, Ilf3, Glra1, Igf2r, Scn2a, Pax9, Tcf15, Cyp26b1, Npas3, Phf14, Neu1,
Sox2, Irx1, Egr2, Hoxa5, Ola1, Slc27a4, Dvl3, Foxf1, Cyth4, Thrb, Tubb3, Pex10, Arid4a, Gorab, Lmna, Egfr, Tgfb3, Inppl1, Kcnj3, Ky, Tnni3, Tacr1, Tshz1, Mafb, Syt17,
Scn1a, Phpt1, Nrxn1, Jak1, Kdm6a, Pds5b, Cdkn1c, Fbxw8, Suco, Fgfrl1, Gt(ROSA)26Sor, Kl, Ascl1, Col6a1, Ltbp4, Crb3, Ryr1, Nemf, Adamtsl2, Spag17, Tpp1, Prdm16, Rxfp2, Sting1, Cc2d1a,
Mecp2, Parl, Chrnb2, Fgf9, Slc6a9, Adk, Dhcr7, Pds5a, Itga9, Gli3, Tph2, Dmrt2, Elk3, Muc4, Slc38a2, Fscn1, Epas1, Cebpa, Pkd1, Foxp3, Col5a2, Vegfa, Itpa, Eps15l1, Chst11,
Nos3, Eng, Hmox2, Col1a1, Dpp4, Sox5, Nalcn, Sgcd, Foxd1, Ndn, Scn4a, Drd2, Hoxb2, Phox2a, Kat2a, Gyg1, Pex13, Hoxb4, Sp7, Ror1, Zswim8, Trpv4, Alk, Crhr1, E2f3,
Fbn1, Sulf2, Ttl, Fbln1, Epc2, Or51e2, Pax3, Slit3, Mir34a, Ptpn6, Unc13a, Mycn, Efemp2, Mpig6b, Wfdc2, Ror2, Scg5, Mdfi, Fgfr2, Jag2, Arap1, Hck, Gnas, Nos1, Dcc,
Ace2, Rb1, Gad1, Tubb2b, Slc5a3, Fgfr3, Dgkd, Kifbp, Lpcat1, Fkbp8, Braf, Ldb3, Bpnt2, Zfand5, Lmod2, Mdfic, Mcrip1, Atoh1, Nkx3-2, Clec1b, Pitx3, Pfn4, Rcn3, Scnn1a, Fkbp1a,
Nosip, Dach1, Dscam, Cpeb2, Cpeb4, Pex5, Dnah5, Man1a2, Disp1, Gsc, Tmem38b, Matr3, Kcnn3, Grem1, Nfib, Dlg1, Dlx2, Gja1, Lamc2, Mmut, Adgrf5, Frrs1l, Hey2, Aldoc, Six1,
Dbnl, Trps1, Ptges3, Plaa, Mn1, Sox11, Trex1, Chrng, Jarid2, Taar6, Thpo, Hcrt, Cyp1a2, Gphn, Myf6, Robo3, Bdnf, Sfn, Kif5a, Tbx18, Dlx5, Msx1, Srrm4, Sepsecs, Bach2,
Fstl1, Nudt19, Prrx1, Kcna2, Flnb, Mcm2, Abca1, Tbx22, Scn8a, Hspa5, Aldh1a3, Mapk6, Chd2, Adam17, Plagl1, Nr3c1, Cul7, Olig2, Lactb2, Scube3, Foxp2, Gpr4, Ednrb, Zfhx4, Gsx2,
Zeb1, Asap1, Tlx3, Foxg1, Eef2kmt, Dnm1l, Mir199a-2, Fzd3, Hif1an, Nabp2, Atp7a, Sox6, Cdk5, Stk40, Dsg3, Agl, Tgfb2, Ndst1, Sftpb, Unc80, Col2a1, Ighmbp2, Derl2, Lama2

Set: MP_ABNORMAL_BREATHING_PATTERN
irregular or atypical breathing pattern, or absence of breathing
Exact source: MP:0001951
